Organism: Nakaseomyces glabratus CBS 138
Source: Gene Ontology annotations
Aspect: molecular function
Evidence codes: IMP mutant phenotype; ISO sequence orthology

Genes annotated directly (1):
- MET15: enables, IMP PMID:20966090; ISO PMID:20966090

GO term: O-acetylhomoserine aminocarboxypropyltransferase activity
Catalysis of the reaction: O-acetyl-L-homoserine + methanethiol = L-methionine + acetate. Also reacts with other thiols and H2S, producing homocysteine or thioethers.
Identifier: GO:0003961
Synonyms: L-methionine anabolism, direct, from O-acetyl-L-homoserine; L-methionine biosynthetic process, direct, from O-acetyl-L-homoserine; L-methionine formation, direct, from O-acetyl-L-homoserine; L-methionine synthesis, direct, from O-acetyl-L-homoserine; methionine biosynthetic process, direct, from O-acetyl-L-homoserine; O-acetylhomoserine (thiol)-lyase activity
Parent terms: is a transferase activity, transferring alkyl or aryl (other than methyl) groups
